Organism: Mus musculus
Source: miEAA, miRPathDB GO Biological process mature

microRNAs (2):
mmu-miR-503-5p, mmu-miR-664-3p

microRNA set: skeletal muscle hypertrophy
